Phenotype: increased rhombomere 1 size
Species: Mus musculus
Database: Mouse Genome Informatics, Mammalian Phenotype annotations of single-gene genotypes
Description: increased size of the first transiently divided segment of the developing rhombencephalon; rhombomeres are lineage restricted, express different genes from one another, and adopt different developmental fates; rhombomeres are numbered in caudal to rostral order with the first rhombomere arising next to the midbrain-hindbrain boundary, or isthmus
Identifier: MP:0012786
Synonyms: enlarged rhombomere 1
Parent terms: is a abnormal rhombomere 1 morphology

Genes whose perturbation gives this phenotype (1):
- Hoxa2 (homeobox A2): Hoxa2<tm1Ipc>/Hoxa2<tm1Ipc> PMID:10230789
